photoreceptor
Homo sapiens, Harmonizome dataset GeneRIF Biological Term Annotations

A specialized cell type in a multicellular organism that is sensitive to light. This definition excludes single-celled organisms, but includes non-eye receptors, such as snake infra-red detectors or photosensitive pineal gland cells. (BRENDA Tissue and Enzyme Source Ontology, BTO_0001060)

Set type: biological term
Association: gene-biological term associations from literature-supported statements describing functions of genes
Measurement: association by literature curation

Genes (85):
- ABCA4 (ATP binding cassette subfamily A member 4)
- ADGRV1 (adhesion G protein-coupled receptor V1)
- AIPL1 (AIP like 1 HSP90 co-chaperone)
- ANO2 (anoctamin 2)
- ARL3 (ARF like GTPase 3)
- ATP8A2 (ATPase phospholipid transporting 8A2)
- C1QTNF5 (C1q and TNF related 5)
- CA4 (carbonic anhydrase 4)
- CAPN5 (calpain 5)
- CCL2 (C-C motif chemokine ligand 2)
- CDHR1 (cadherin related family member 1)
- CEP290 (centrosomal protein 290)
- CLRN1 (clarin 1)
- CNGA3 (cyclic nucleotide gated channel subunit alpha 3)
- CNGB3 (cyclic nucleotide gated channel subunit beta 3)
- CNTF (ciliary neurotrophic factor)
- CRB1 (crumbs cell polarity complex component 1)
- CRB2 (crumbs cell polarity complex component 2)
- CRX (cone-rod homeobox)
- DCTN1 (dynactin subunit 1)
- ELOVL4 (ELOVL fatty acid elongase 4)
- GDF6 (growth differentiation factor 6)
- GNAT2 (G protein subunit alpha transducin 2)
- GRB14 (growth factor receptor bound protein 14)
- GRK1 (G protein-coupled receptor kinase 1)
- GRK7 (G protein-coupled receptor kinase 7)
- GUCA1A (guanylate cyclase activator 1A)
- GUCY2D (guanylate cyclase 2D, retinal)
- IL6 (interleukin 6)
- IMPG1 (interphotoreceptor matrix proteoglycan 1)
- IMPG2 (interphotoreceptor matrix proteoglycan 2)
- KCNJ10 (potassium inwardly rectifying channel subfamily J member 10)
- KCNV2 (potassium voltage-gated channel modifier subfamily V member 2)
- MAGI2 (membrane associated guanylate kinase, WW and PDZ domain containing 2)
- MEF2C (myocyte enhancer factor 2C)
- MFRP (membrane frizzled-related protein)
- MPP3 (MAGUK p55 scaffold protein 3)
- MTNR1B (melatonin receptor 1B)
- MYC (MYC proto-oncogene, bHLH transcription factor)
- MYO7A (myosin VIIA)
- NEUROD1 (neuronal differentiation 1)
- NPHP1 (nephrocystin 1)
- NR2E3 (nuclear receptor subfamily 2 group E member 3)
- NRL (neural retina leucine zipper)
- NUDT1 (nudix hydrolase 1)
- OPN1LW (opsin 1, long wave sensitive)
- OPN1MW (opsin 1, medium wave sensitive)
- OPN5 (opsin 5)
- OXTR (oxytocin receptor)
- PDE4DIP (phosphodiesterase 4D interacting protein)
- PDE6C (phosphodiesterase 6C)
- PEBP1 (phosphatidylethanolamine binding protein 1)
- PER1 (period circadian regulator 1)
- PLA2G1B (phospholipase A2 group IB)
- PLA2G6 (phospholipase A2 group VI)
- POC1B (POC1 centriolar protein B)
- PRKAA1 (protein kinase AMP-activated catalytic subunit alpha 1)
- PRKAA2 (protein kinase AMP-activated catalytic subunit alpha 2)
- PROM1 (prominin 1)
- PRPF3 (pre-mRNA processing factor 3)
- RAX (retina and anterior neural fold homeobox)
- RDH11 (retinol dehydrogenase 11)
- RDH12 (retinol dehydrogenase 12)
- RGS9 (regulator of G protein signaling 9)
- RGS9BP (regulator of G protein signaling 9 binding protein)
- RHO (rhodopsin)
- RP2 (RP2 activator of ARL3 GTPase)
- RPE65 (retinoid isomerohydrolase RPE65)
- RPGR (retinitis pigmentosa GTPase regulator)
- RPGRIP1 (RPGR interacting protein 1)
- SAG (S-antigen visual arrestin)
- SCARB1 (scavenger receptor class B member 1)
- SCARB2 (scavenger receptor class B member 2)
- SPTBN5 (spectrin beta, non-erythrocytic 5)
- TGFBI (transforming growth factor beta induced)
- TGFBR2 (transforming growth factor beta receptor 2)
- TLR4 (toll like receptor 4)
- TNFSF18 (TNF superfamily member 18)
- TRPM1 (transient receptor potential cation channel subfamily M member 1)
- TXN (thioredoxin)
- USH1G (USH1 protein network component sans)
- USH2A (usherin)
- VSX2 (visual system homeobox 2)
- WHRN (whirlin)
- ZNF513 (zinc finger protein 513)
